Disease: autosomal recessive intellectual developmental disorder 27
Species: Homo sapiens
Database: Rat Genome Database disease ontology annotations
Description: An autosomal recessive intellectual developmental disorder that has material basis in homozygous mutation in the LINS gene (LINS1) on chromosome 15q26.
Identifier: DOID:0081193
Synonyms: INTELLECTUAL DISABILITY, AUTOSOMAL RECESSIVE 27; LINS1-related condition; mental retardation, autosomal recessive 27; MRT27
Parent terms: is a autosomal recessive intellectual developmental disorder
Evidence codes: IAGP association of genotype and phenotype

Genes annotated directly (1):
- LINS1 (lines homolog 1): IAGP from ClinVar; IAGP from OMIM; IAGP from ClinVar PMID:21937992; 2 more
